# NONMMUG001359

Organism: Mus musculus
Source: miEAA, NPInter precursor

microRNAs (3):
- mmu-mir-125a
- mmu-mir-125b-1
- mmu-mir-200b
